Disease: autosomal recessive nonsyndromic deafness 102
Species: Mus musculus
Database: Alliance of Genome Resources disease annotations
Description: An autosomal recessive nonsyndromic deafness that has material basis in mutation in the EPS8 gene on chromosome 12p12.
Identifier: DOID:0110463
Synonyms: autosomal recessive deafness 102; AUTOSOMAL RECESSIVE NONSYNDROMIC HEARING LOSS 102; DFNB102; EPS8-related condition
Parent terms: is a autosomal recessive nonsyndromic deafness
Evidence codes: IEA electronic annotation

Associated genes (1):
- Eps8 (EGFR pathway substrate 8): implicated via orthology, IEA based on EPS8 (Hsa)
